Gene set: polysome
Species: Homo sapiens
Database: Harmonizome dataset GO Cellular Component Annotations 2015
Description: A multiribosomal structure representing a linear array of ribosomes held together by messenger RNA. They represent the active complexes in cellular protein synthesis and are able to incorporate amino acids into polypeptides both in vivo and in vitro. (Gene Ontology, GO_0005844)
Link: http://amigo.geneontology.org/amigo/term/GO:0005844
Set type: cellular component

Genes (27):
- RPS4Y1 (ribosomal protein S4 Y-linked 1)
- AGO1 (argonaute RISC component 1)
- EEF2 (eukaryotic translation elongation factor 2)
- CPEB2 (cytoplasmic polyadenylation element binding protein 2)
- RPS4X (ribosomal protein S4 X-linked)
- AGO2 (argonaute RISC catalytic component 2)
- CALR (calreticulin)
- NAA38 (N-alpha-acetyltransferase 38, NatC auxiliary subunit)
- PIWIL1 (piwi like RNA-mediated gene silencing 1)
- MSI1 (musashi RNA binding protein 1)
- PSMA6 (proteasome 20S subunit alpha 6)
- MSI2 (musashi RNA binding protein 2)
- DAZL (deleted in azoospermia like)
- FXR2 (FMR1 autosomal homolog 2)
- YBX2 (Y-box binding protein 2)
- NAA30 (N-alpha-acetyltransferase 30, NatC catalytic subunit)
- DIS3L2 (DIS3 like 3'-5' exoribonuclease 2)
- DRG1 (developmentally regulated GTP binding protein 1)
- FXR1 (FMR1 autosomal homolog 1)
- NAA35 (N-alpha-acetyltransferase 35, NatC auxiliary subunit)
- PSMA1 (proteasome 20S subunit alpha 1)
- PIWIL2 (piwi like RNA-mediated gene silencing 2)
- YBX3 (Y-box binding protein 3)
- EIF2S1 (eukaryotic translation initiation factor 2 subunit alpha)
- ATXN2 (ataxin 2)
- RPS6 (ribosomal protein S6)
- RPL10L (ribosomal protein L10 like)
